Phenotype: Absent brainstem auditory responses
Species: Homo sapiens
Database: Human Phenotype Ontology gene annotations
Description: Lack of measurable response to stimulation of auditory evoked potentials.
Identifier: HP:0004463
Synonyms: No auditory brainstem response
Parent terms: is a Abnormal auditory evoked potentials

Genes with this phenotype in their diseases (12):
- RIPOR2 (RHO family interacting cell polarization regulator 2): autosomal recessive nonsyndromic hearing loss 104 (OMIM:616515, 6/6)
- OTOF (otoferlin): autosomal recessive nonsyndromic hearing loss 9 (OMIM:601071)
- NEFL (neurofilament light chain): Charcot-Marie-Tooth disease type 1F (ORPHA:101085, frequent)
- OPA1 (OPA1 mitochondrial dynamin like GTPase): Autosomal dominant optic atrophy plus syndrome (ORPHA:1215, frequent)
- KARS1 (lysyl-tRNA synthetase 1): Early-onset progressive leukoencephalopathy-central nervous system calcification-deafness-visual impairment syndrome (ORPHA:3240, frequent)
- SPTBN4 (spectrin beta, non-erythrocytic 4): neurodevelopmental disorder with hypotonia, neuropathy, and deafness (OMIM:617519, 1/2)
- ERCC8 (ERCC excision repair 8, CSA ubiquitin ligase complex subunit): Cockayne syndrome type 1 (ORPHA:90321, very frequent)
- ERCC4 (ERCC excision repair 4, endonuclease catalytic subunit): Cockayne syndrome type 1 (ORPHA:90321, very frequent)
- SOX10 (SRY-box transcription factor 10): PCWH syndrome (OMIM:609136)
- MOGS (mannosyl-oligosaccharide glucosidase): MOGS-CDG (ORPHA:79330, occasional)
- TIMM8A (translocase of inner mitochondrial membrane 8A): Mohr-Tranebjaerg syndrome (ORPHA:52368, frequent)
- ERCC6 (ERCC excision repair 6, chromatin remodeling factor): Cockayne syndrome type 1 (ORPHA:90321, very frequent)
